GO term: positive regulation of monocyte differentiation
Species: Mus musculus
Database: Gene Ontology annotations
Description: Any process that activates or increases the frequency, rate or extent of monocyte differentiation.
Identifier: GO:0045657
Synonyms: up regulation of monocyte differentiation; up-regulation of monocyte differentiation; upregulation of monocyte differentiation
Parent terms: is a positive regulation of myeloid leukocyte differentiation; is a regulation of monocyte differentiation
Regulates: positively regulates monocyte differentiation
Aspect: biological process
Evidence codes: IBA biological aspect of ancestor; IDA direct assay; IEA electronic annotation; IMP mutant phenotype; ISO sequence orthology; ISS sequence or structural similarity

Genes annotated directly (6):
- Il34 (interleukin 34): involved in, IBA; IEA; ISO
- Dcstamp (dendrocyte expressed seven transmembrane protein): involved in, IDA PMID:17713547
- Jun (Jun proto-oncogene, AP-1 transcription factor subunit): involved in, ISO; IEA
- Acin1 (apoptotic chromatin condensation inducer 1): involved in, ISS
- Zfp36l1 (zinc finger protein 36, C3H type-like 1): involved in, ISS; IEA; ISO
- Csf1 (colony stimulating factor 1 (macrophage)): acts upstream of or within, IMP (positively regulates monocyte differentiation) PMID:9215625

Genes annotated directly: involved in, IEA; ISO (4):
- Cd4 (CD4 antigen)
- Cd74 (CD74 antigen (invariant polypeptide of major histocompatibility complex, class II antigen-associated))
- Ctnnbip1 (catenin beta interacting protein 1)
- Fes (Fes proto-oncogene, tyrosine kinase)
